Organism: Homo sapiens
Source: Probes & Drugs

Targets (12):
- STK4 (serine/threonine kinase 4): inhibitor; biochemical pActivity 5.82
- PIK3CD (phosphatidylinositol-4,5-bisphosphate 3-kinase catalytic subunit delta): inhibitor; biochemical pActivity 6.86
- AAK1 (AP2 associated kinase 1): inhibitor; biochemical pActivity 5.78
- STK3 (serine/threonine kinase 3): inhibitor; biochemical pActivity 5.88
- FLT4 (fms related receptor tyrosine kinase 4): inhibitor; biochemical pActivity 5.8
- CDK2 (cyclin dependent kinase 2): biochemical pActivity 6.51
- BMP2K (BMP2 inducible kinase): inhibitor; biochemical pActivity 5.8
- NUAK1 (NUAK family kinase 1): inhibitor; biochemical pActivity 7.06
- STK26 (serine/threonine kinase 26): inhibitor; biochemical pActivity 5.81
- PIK3CA (phosphatidylinositol-4,5-bisphosphate 3-kinase catalytic subunit alpha): inhibitor; biochemical pActivity 6.61
- CDK1 (cyclin dependent kinase 1): biochemical pActivity 5.55
- CSNK2A2 (casein kinase 2 alpha 2): inhibitor; biochemical pActivity 5.74

Compound: GW416469X
